# PIM3 (Pim-3 proto-oncogene, serine/threonine kinase)

Organism: Homo sapiens
Source: KEA3, STRING library
Content: functional partners from STRING

Associated proteins (1337):
A1BG-AS1 AANAT ABHD17A ABL1 ABL2 ABTB1 ACACA ACACB ACSL3 ACSL4 ACTB ACVR1 ACVR1B ACVR1C ACVR2A ACVR2B ACVRL1 ADCK2 ADCY10 ADD1 ADD3 ADPRM AHI1 AICDA AIF1
AIF1L AK2 AK3 AK4 AK7 AK8 AK9 AKR1B1 AKT1 AKT1S1 AKT2 AKT3 ALG12 ALK AMBRA1 AMHR2 AMN1 ANK1 ANK2 ANK3 ANKAR ANKDD1A ANKDD1B ANKEF1 ANKFY1
ANKHD1 ANKK1 ANKLE1 ANKMY2 ANKRA2 ANKRD1 ANKRD10 ANKRD16 ANKRD17 ANKRD18A ANKRD18B ANKRD2 ANKRD20A1 ANKRD20A2P ANKRD20A3P ANKRD20A4P ANKRD22 ANKRD23 ANKRD24 ANKRD26 ANKRD27 ANKRD28 ANKRD29 ANKRD30A ANKRD30B
ANKRD30BL ANKRD35 ANKRD36 ANKRD36B ANKRD36C ANKRD37 ANKRD39 ANKRD42 ANKRD44 ANKRD46 ANKRD49 ANKRD50 ANKRD52 ANKRD53 ANKRD54 ANKRD55 ANKRD6 ANKRD60 ANKRD61 ANKRD62 ANKRD63 ANKRD65 ANKRD66 ANKRD7 ANKRD9
ANKS1A ANKS1B ANKS3 ANKS4B ANKS6 ANPEP ANXA5 API5 APPL1 APPL2 ARAF ARF1 ARF3 ARF4 ARF5 ARF6 ARHGAP10 ARHGAP26 ARHGAP42 ARHGEF18 ARL1 ARL10 ARL11 ARL13B ARL14
ARL15 ARL16 ARL17A ARL17B ARL3 ARL4A ARL4C ARL4D ARL5A ARL5B ARL5C ARL6 ARL8A ARL8B ARL9 ARRDC1 ARRDC2 ARRDC3 ARRDC4 ARRDC5 ASB1 ASB10 ASB11 ASB12 ASB13
ASB14 ASB15 ASB16 ASB18 ASB2 ASB3 ASB4 ASB5 ASB6 ASB7 ASB8 ASB9 ASZ1 ATF3 ATF4 ATG4A ATG4B ATG4C ATG4D ATM ATOX1 ATP10A ATP10B ATP10D ATP11A
ATP11B ATP11C ATP13A1 ATP2A1 ATP2A2 ATP2A3 ATP2C1 ATP2C2 ATP5F1D ATP6V0C ATP6V1A ATP8A1 ATP8A2 ATP8B1 ATP8B2 ATP8B3 ATP8B4 ATR AURKA AURKB AURKC AXL BAD BARD1 BCL2L1
BCL2L11 BCL2L15 BCL3 BCL6 BIRC6 BLK BMPR1A BMPR1B BMPR2 BMX BOLA2 BOLA2B BOLL BRAF BRD1 BRD2 BRD4 BRDT BRSK1 BRSK2 BSG BTG3 BTK CAB39 CAB39L
CABP1 CABP2 CABP4 CABP5 CABP7 CALB1 CALB2 CALM1 CALM2 CALM3 CALML3 CALML4 CALML5 CALML6 CALN1 CALU CAMK1 CAMK1D CAMK1G CAMK2G CAMK4 CAMKK1 CAMKK2 CASKIN1 CASKIN2
CASP3 CAT CCDC144A CCNA1 CCNA2 CCNB1 CCNB2 CCNB3 CCNC CCND1 CCNE1 CCNE2 CCNF CCNG1 CCNG2 CCNI CCNI2 CCNJ CCNJL CCNK CCNO CCNP CD300LG CDC14A CDC14B
CDC25A CDC25B CDC25C CDC34 CDC42 CDC42BPA CDC42BPB CDC42BPG CDIPT CDK1 CDK10 CDK12 CDK13 CDK14 CDK15 CDK16 CDK17 CDK18 CDK2 CDK3 CDK4 CDK5 CDK6 CDK7 CDKL1
CDKL4 CDKN1A CDKN1B CDKN2A CDKN2B CDKN2C CDKN2D CDKN3 CEBPA CEBPB CEBPD CEBPE CENPF CENPK CENPM CENPW CEP97 CETN1 CETN2 CETN3 CFAP52 CHEK1 CHEK2 CHP1 CHP2
CHRAC1 CHUK CIB1 CIB2 CIB3 CIB4 CIMAP1B CIRBP CISH CIT CLK1 CLK2 CLK3 CLK4 CLU CLUL1 CLXN CNBD2 CNTRL COL4A2 COPS7A COPS7B CPLANE2 CREB1 CRELD2
CRISPLD1 CRLF1 CRNKL1 CSK CSNK1A1L CSNK1D CSNK1G2 CSNK1G3 CSNK2A2 CST8 CTTNBP2 CWF19L1 CXCR4 CYCS DACT1 DAPK2 DAPK3 DAZL DCAF11 DENND6B DHRS13 DHX9 DICER1 DIRAS1 DIRAS2
DIRAS3 DMPK DNAAF1 DNAAF11 DNAH1 DNAJA1 DNAJA2 DNAJA4 DNAJB2 DNAJB4 DNAJB6 DNAJC10 DNAJC27 DNAJC6 DNAL1 DRC3 DRC8 DROSHA DSTYK DUSP1 DUSP10 DUSP12 DUSP13B DUSP14 DUSP15
DUSP16 DUSP18 DUSP19 DUSP2 DUSP21 DUSP22 DUSP23 DUSP26 DUSP28 DUSP29 DUSP3 DUSP4 DUSP5 DUSP6 DUSP7 DUSP8 DUSP9 DYNLL1 DYRK1A DYRK1B DYRK2 DYRK3 DYRK4 EAF2 EDF1
EEF2 EFCAB11 EFCAB13 EFCAB3 EFCAB6 EFCAB7 EFCAB9 EFL1 EGF EGR1 EIF2AK1 EIF2AK3 EIF2AK4 EIF4B EIF4E EIF4EBP1 EIF4H EMC1 EPHA1 EPHA10 EPHA2 EPHA3 EPHA4 EPHA5 EPHA6
EPHA7 EPHA8 EPHB1 EPHB2 EPHB3 EPHB4 EPHB6 EPM2A EPOR ERAS ERCC8 ERN1 ERN2 ERRFI1 ESPL1 ESPN ESPNL ESRRB ESS2 ETS1 EWSR1 EXOC6 EXOC6B EXOC7 FANK1
FAS FAU FBXL12 FBXL13 FBXL14 FBXL15 FBXL16 FBXL17 FBXL19 FBXL22 FBXL3 FBXL4 FBXL6 FBXL7 FBXL9P FBXO39 FBXO42 FEM1A FEM1B FEM1C FER FES FGR FKBP7 FKBP9
FLCN FLT3 FOS FOXA1 FOXA2 FOXA3 FOXK1 FOXK2 FOXM1 FOXO1 FOXO3 FOXO4 FRK FURIN FXYD1 FXYD6 FYN GABPB1 GABPB2 GADD45B GADD45G GAK GAL GAPDH GAPVD1
GAS7 GATA4 GBX2 GEM GFI1 GJB3 GJB5 GLI4 GNE GPD1 GPD1L GPI GPN2 GPRASP3 GRAMD4 GRHL3 GRID2IP GRTP1 GSK3A GSK3B GUCA1A GUCA1B GUCA1C H3-7 H6PD
HACE1 HASPIN HAX1 HCK HDAC1 HDAC10 HDAC11 HDAC2 HDAC3 HDAC4 HDAC5 HDAC6 HDAC7 HDAC8 HDAC9 HELLS HELZ2 HEY1 HIP1 HIP1R HIPK2 HK2 HNRNPA0 HNRNPA1 HNRNPA1L2
HNRNPA2B1 HNRNPA3 HNRNPAB HNRNPC HNRNPCL1 HNRNPCL2 HNRNPD HNRNPDL HOXB3 HPCA HPCAL1 HPCAL4 HPN HRAS HSF1 HSF2 HSF4 HSFX1 HSFX2 HSP90AA1 HSP90AB1 HSPA4 HUS1 HUS1B IGF1R
IGFBP3 IGSF21 IKBKB IKBKE IL17REL IL2 IL3 IL6 ILK ILKAP IMP4 INS INSR INSRR INVS IRAK1 IRAK2 IRAK3 IRAK4 ISG15 ITGB6 ITK ITPKB ITPKC IVNS1ABP
JAK1 JAK2 JAK3 JUN JUNB KANK1 KANK2 KANK3 KANK4 KANSL2 KCNIP1 KCNIP2 KCNIP3 KCNIP4 KDM2A KDM2B KDM6B KDM7A KHDC1 KIDINS220 KIT KLF16 KLF2 KLF4 KLF5
KLHDC1 KLHDC10 KLHDC2 KLHDC7B KLHDC9 KLHL1 KLK9 KRAS KSR1 KSR2 LCK LDB1 LDB2 LGALS3BP LIF LIMK1 LIMK2 LMF2 LMNB2 LONRF2 LPAR6 LRGUK LRIG3 LRRC23 LRRC43
LRRC46 LRRC49 LRRC56 LRRC61 LRRC9 LRRCC1 LRRIQ1 LRRIQ3 LRRK1 LRRK2 LTK LUC7L2 LYL1 LYN MACC1 MALRD1 MAMDC4 MAP2K1 MAP2K2 MAP2K3 MAP2K5 MAP2K6 MAP3K1 MAP3K10 MAP3K11
MAP3K14 MAP3K19 MAP3K2 MAP3K20 MAP3K21 MAP3K3 MAP3K7 MAP3K8 MAP3K9 MAP4K4 MAPK1 MAPK10 MAPK11 MAPK12 MAPK13 MAPK14 MAPK15 MAPK3 MAPK4 MAPK6 MAPK7 MAPK8 MAPK9 MAPKAPK2 MAPKAPK3
MAPKAPK5 MARCHF11 MARK2 MARK3 MARVELD1 MAST1 MATK MCL1 MCM2 MCM5 MCM9 MDM2 MED11 MED13 MED15 MERTK MET METTL8 MIB1 MIB2 MINK1 MKNK2 MLKL MMP9 MMUT
MOB2 MOS MPHOSPH10 MPHOSPH8 MRAS MRPL44 MST1R MTOR MTPN MUSK MYB MYC MYCN MYL1 MYL10 MYL11 MYL12A MYL12B MYL2 MYL3 MYL4 MYL5 MYL6 MYL6B MYL7
MYL9 MYLK4 MYO1A MYO1B MYO3A MYO3B N4BP2L1 NACC1 NADK NANOG NAP1L1 NAP1L2 NAP1L3 NAP1L4 NAP1L5 NAP1L6P NAPRT NCALD NCS1 NEK2 NEK3 NEK6 NEK7 NELFB NF1
NFATC1 NFIL3 NFKB1 NFKB2 NFKBIA NFKBIB NFKBID NFKBIE NFKBIZ NFYC NGRN NKPD1 NME8 NOCT NOL9 NOS3 NOTCH1 NPTX2 NR1D1 NR1D2 NRARP NRAS NSD1 NTRK1 NTRK2
NTRK3 NUAK1 NUDT12 NUMA1 NUP37 OASL OCM OCM2 OPHN1 ORC3 OXSR1 P2RY8 PAAF1 PAK1 PAK2 PAK4 PAK5 PARN PASK PAX5 PBK PCSK9 PDIK1L PDP1 PDP2
PDPK1 PECAM1 PEX6 PFKFB3 PHACTR4 PHF2 PHF21A PHF8 PHKA2 PHLPP2 PI4KA PI4KB PIDD1 PIGB PIK3C2A PIK3C2B PIK3C2G PIK3C3 PIK3CA PIK3CB PIK3CD PIK3CG PKDCC PKMYT1 PKN1
PKN2 PKN3 PLAAT2 PLCD1 PLK1 PLRG1 PNCK PNPLA6 PNPLA7 POLH POLI POU5F1 PP2D1 PPAN PPEF1 PPEF2 PPIL3 PPM1A PPM1B PPM1D PPM1E PPM1F PPM1G PPM1K PPM1L
PPM1N PPP1CA PPP1CB PPP1CC PPP1R12A PPP1R12B PPP1R12C PPP1R16A PPP1R16B PPP1R27 PPP1R7 PPP2CA PPP2CB PPP2R2A PPP2R2B PPP2R2C PPP2R2D PPP2R5A PPP2R5B PPP2R5C PPP2R5D PPP2R5E PPP3CA PPP3CB PPP3CC
PPP3R1 PPP3R2 PPP4C PPP5C PPP5D1P PPP6C PPP6R2 PPTC7 PRC1 PRDM14 PRDX1 PRDX2 PRDX3 PRDX4 PRKAB1 PRKAB2 PRKACA PRKACB PRKACG PRKAG1 PRKAG2 PRKAG3 PRKAR1A PRKAR1B PRKAR2A
PRKAR2B PRKCD PRKCE PRKCH PRKCI PRKCQ PRKCZ PRKDC PRKG1 PRKG2 PRKN PRKX PRPF19 PSKH1 PSKH2 PSMA7 PSMC2 PSMD10 PTEN PTK6 PTK7 PTP4A3 PTPDC1 PTPN12 PVALB
PYROXD1 RAB11A RAB11B RAB12 RAB14 RAB20 RAB25 RAB2A RAB2B RAB39A RAB39B RAB3IL1 RAB3IP RAB42 RAB4A RAB4B RABEPK RABGEF1 RABL2A RABL2B RAC1 RAC2 RAC3 RACK1 RAD1
RAD17 RAD23A RAD23B RAD51 RAD9A RAD9B RAF1 RAI14 RALA RALB RALY RALYL RAP1A RAP1B RAP2A RAP2B RAP2C RASD1 RASD2 RASL10A RASL10B RASL11A RASL11B RASL12 RASSF4
RBM3 RBM34 RCVRN REM1 REM2 RERE RERG RERGL RFXANK RGS20 RHBDL3 RHEB RHEBL1 RHOA RHOB RHOBTB1 RHOBTB2 RHOBTB3 RHOC RHOD RHOF RHOG RHOH RHOJ RHOQ
RHOT1 RHOT2 RHOU RHOV RHOXF2 RIDA RIPK1 RIPK2 RIPK3 RIPK4 RIT1 RIT2 RNASEL RND1 RND2 RND3 RNF20 RNF40 ROCK1 ROCK2 ROR1 ROR2 ROS1 RPS6 RPS6KA1
RPS6KB1 RPS6KB2 RPTOR RRAD RRAS RRAS2 RRM2 RRM2B RUFY1 SALL4 SBDS SBF1 SBNO1 SBNO2 SCAND1 SCGB2A1 SCGN SCO2 SDHC SEPTIN12 SEPTIN3 SEPTIN9 SERHL2 SERPINA1 SFN
SGK1 SGK2 SGK3 SGSM3 SGTA SGTB SH3PXD2A SH3PXD2B SHANK1 SHANK2 SLC25A16 SLC25A18 SLC2A10 SLC2A12 SLC2A13 SLC2A6 SLC2A8 SLC49A4 SLC9A8 SLF1 SLFN12 SLIRP SMARCB1 SMG1 SMG5
SMG6 SMG7 SNCAIP SNW1 SNX1 SNX12 SNX2 SNX30 SNX4 SNX7 SNX8 SOCS1 SOCS2 SOCS3 SOCS4 SOCS5 SOCS6 SOCS7 SOD2 SOX13 SOX15 SOX2 SOX5 SOX6 SPATA21
SPO11 SRC SRMS SRPK1 SRPK2 SRPK3 SRSF10 SRSF12 SRSF4 SSH1 SSH2 SSH3 SSRP1 STAM2 STAT1 STAT2 STAT3 STAT5A STAT5B STAT6 STK16 STK17A STK17B STK24 STK25
STK26 STK3 STK32A STK32B STK32C STK33 STK35 STK38 STK38L STK39 STK4 STRADA STRADB STXBP1 STXBP2 STXBP3 STYX STYXL1 STYXL2 SURF6 SUSD2 SYK TAB1 TAF5L TANC1
TANC2 TAOK3 TBC1D2 TBC1D22A TBC1D2B TBC1D30 TBC1D7 TBK1 TEC TEF TEN1-CDK3 TENT2 TENT4A TESC TESK1 TESK2 TFCP2L1 TGFBR1 TGFBR2 TIMP1 TMEM87B TNF TNKS TNKS2 TNNC1
TNNC2 TNNI3K TNS1 TNS2 TNS3 TNS4 TOMM20 TONSL TOP2B TP53 TPT1 TPTE TPTE2 TRA2A TRA2B TRABD TRIM23 TRIM47 TRIP12 TRNAU1AP TRNP1 TRPA1 TRRAP TSC2 TTC28
TXK TXNIP TXNRD1 TYK2 TYRO3 UACA UBB UBBP4 UBC UBD UBL4A UBL4B UBQLN4 ULK1 ULK2 ULK3 UPF1 UPF2 UPF3B UPP1 UPP2 USH1G USP20 USP32 USP6
UTF1 VAC14 VEGFA VIL1 VPS18 VSNL1 WDR13 WDR27 WDR31 WDR38 WDR45 WDR45B WDR49 WDR5 WDR59 WDR5B WDR88 WDR90 WDTC1 WEE1 WEE2 WSB1 WSB2 XAB2 XIAP
XRCC6 XRN1 YES1 YTHDF1 YTHDF2 YTHDF3 YWHAB YWHAE YWHAG YWHAH YWHAQ YWHAZ ZAP70 ZBED4 ZBTB17 ZBTB7B ZC3H12A ZC3H13 ZC3HC1 ZCRB1 ZFAND4 ZFAND5 ZNF316 ZNF426 ZNF461
ZNF524 ZNF628 ZNF653 ZNF655 ZNF697 ZNF777 ZNF787 ZNF830 ZNF865 ZRANB2 ZSCAN25 ZSCAN4
